# epithelial cell differentiation

Organism: Homo sapiens
Source: Harmonizome dataset GO Biological Process Annotations 2015
Set type: biological process

The process in which a relatively unspecialized cell acquires specialized features of an epithelial cell, any of the cells making up an epithelium. (Gene Ontology, GO_0030855)

Genes (298):
TGFB1I1, PTCH1, OCA2, MEF2C, ANXA1, DSG4, CLIC4, NEUROD1, FA2H, DSP, ERCC3, HIF1A, CD24, NKX6-3, INSC, TGM3, SMAD3, CYP11A1, BLOC1S6, EDN3, SOX18, PIP5K1A, IGF1, LRMDA, DHRS9,
ANXA7, PITX2, NUMA1, RAP2A, HEY2, CNN3, MLPH, GLI1, SCEL, VDAC1, EDF1, RAB10, KDR, TP63, SPRR2G, NRG1, EREG, GFI1, WNT5A, PCNA, HNRNPH3, BMP7, THRA, SIX1, IVL,
EYA1, MCIDAS, CEBPB, CTNNB1, NF2, GATA5, MYO6, UPK2, UPK1B, PITX3, FZD2, CCNO, PROM1, CDK1, PTPRO, ASCL1, OVOL2, SPINK5, LATS1, ST14, LATS2, MAP2K1, WNT11, FGF10, VIL1,
HOXB5, ID2, FOXL2, SYNE4, HEY1, SOX4, SOX10, SPRR3, EPHA2, WNT4, ACTL8, TGFB1, STAT5A, HHEX, NUMB, KRT3, WNT16, GAK, DLX6, NFIB, CBR1, SMARCA4, SPRR1A, MGMT, POU4F3,
FOXB1, ACER1, CRHR1, INTU, SMAD4, CYP1A1, JUN, POU2F3, HDAC2, CASP3, KLF4, GPSM2, PPARG, HNF1B, KIT, SOX9, SOX17, SPRR2F, DMRT1, SULT1B1, PTK7, UPK3A, DLG5, TPP1, GATA6,
KRT16, LORICRIN, USP13, SCX, TBX1, EDNRB, AKR1C2, EHF, WDR77, GDF7, E2F4, THRB, SOX11, BMP4, FAM20C, ALDOC, PTER, MREG, E2F7, TCF15, WNT1, SCUBE1, MESP1, AGR2, LAMA1,
TXNIP, INSM1, HDAC1, USH1C, PIH1D1, SKIL, SIX3, SLC7A11, MSI1, FOXP4, BMPER, DLX3, JAG1, BASP1, LEF1, CCM2, POU3F1, FOXC2, CD34, BCCIP, KRT14, AIMP2, SPRR2A, TAGLN, MAF,
GSTA2, PTHLH, PSAP, TST, ADAM9, EZR, CSTA, ACVRL1, MYO5A, RAB27A, MITF, HPS1, COL4A1, GSTA1, FGF8, USH2A, CDSN, RHCG, RFX6, DLX5, AKT1, BARX1, CASP6, FN3K, CBFA2T2,
DMBT1, CRYGD, ACADVL, YAP1, TMEM100, LAMA5, ERBB4, TOLLIP, IRF6, KDM6B, ITGA2, CREB1, TSG101, TAGLN2, CUX1, AKR1C1, TGM1, ANXA4, FLG, PAX6, ELF5, DEUP1, PGK1, AKR1C3, SAV1,
TYRP1, S100A7, CPT1A, BMPR2, FOXF1, FGFR2, RBPJ, MED1, PROX1, CERS3, NOTCH1, ACVR2B, CPS1, RFX3, CES1, MADCAM1, KLF2, GLI3, ZNF703, WT1, S1PR1, FOXN1, RXRA, EVPL, E2F8,
GRXCR1, TDRD7, ID3, NR0B1, BCL2, B9D1, NTRK3, VEGFA, STK4, LGALS3, KLF15, FOXA2, NKX2-1, SPRR1B, FOXA1, HPS6, HES5, CITED1, HOXA5, DAB2, PRLR, SETSIP, GATA4, MTSS1, FZR1,
KRT10, OVOL1, ERCC2, PDX1, PTK6, GSTK1, UPK1A, GRHL2, BMP2, ELF3, BDH2, FZD1, SMO, DNPH1, AKT2, CTSV, SPDEF, SPRR2B, TCF21, CTSB, HPS4, MCOLN3, NEUROG3

Link: http://amigo.geneontology.org/amigo/term/GO:0030855
